negative regulation of hh target transcription factor activity (GO:1990787)
Danio rerio, FishEnrichr library GO Biological Process GeneRIF Predicted zscore

Set type: genes predicted for the term from their co-expression with genes already linked to it

Genes (103):
- abcc6a (ATP binding cassette subfamily C member 6a)
- ajuba (ajuba LIM protein)
- alcamb (activated leukocyte cell adhesion molecule b)
- arxa (aristaless related homeobox a)
- ascl1a (achaete-scute family bHLH transcription factor 1a)
- ascl1b (achaete-scute family bHLH transcription factor 1b)
- bmp3 (bone morphogenetic protein 3)
- boc (BOC cell adhesion associated, oncogene regulated)
- cad (carbamoyl-phosphate synthetase 2, aspartate transcarbamylase, and dihydroorotase)
- carm1 (coactivator associated arginine methyltransferase 1)
- cdh2 (cadherin 2, type 1, N-cadherin (neuronal))
- cdkn1ca (cyclin dependent kinase inhibitor 1Ca)
- cemip2 (cell migration inducing hyaluronidase 2)
- cep131 (centrosomal protein 131)
- cldn5a (claudin 5a)
- col18a1a (collagen type XVIII alpha 1 chain a)
- col2a1a (collagen, type II, alpha 1a)
- col4a6 (collagen, type IV, alpha 6)
- col9a1b (collagen, type IX, alpha 1b)
- crabp2a (cellular retinoic acid binding protein 2, a)
- cyp26c1 (cytochrome P450 family 26 subfamily C member 1)
- cyp2aa9 (cytochrome P450, family 2, subfamily AA, polypeptide 9)
- dag1 (dystroglycan 1)
- dbx1b (developing brain homeobox 1b)
- dla (deltaA)
- dld (deltaD)
- e2f7 (E2F transcription factor 7)
- efemp2a (EGF-like fibulin extracellular matrix protein 2a)
- egf (epidermal growth factor)
- entpd5a (ectonucleoside triphosphate diphosphohydrolase 5a)
- epha4a (eph receptor A4a)
- ewsr1a (EWS RNA binding protein 1a)
- fbn3 (fibrillin 3)
- fezf2 (FEZ family zinc finger 2)
- fgfr1a (fibroblast growth factor receptor 1a)
- fgfr2 (fibroblast growth factor receptor 2)
- fgfr3 (fibroblast growth factor receptor 3)
- fras1 (Fraser extracellular matrix complex subunit 1)
- frem1b (Fras1 related extracellular matrix 1b)
- frem3 (Fras1 related extracellular matrix 3)
- fzd7a (frizzled class receptor 7a)
- fzd8a (frizzled class receptor 8a)
- gbx2 (gastrulation brain homeobox 2)
- gli2a (GLI family zinc finger 2a)
- gli2b (GLI family zinc finger 2b)
- gnrh2 (gonadotropin releasing hormone 2)
- greb1 (growth regulating estrogen receptor binding 1)
- her12 (hairy-related 12)
- her2 (hairy-related 2)
- her8a (hairy-related 8a)
- hey1 (hes related family bHLH transcription factor with YRPW motif 1)
- hoxb1a (homeobox B1a)
- hoxd4a (homeobox D4a)
- igf2bp1 (insulin like growth factor 2 mRNA binding protein 1)
- ihhb (Indian hedgehog signaling molecule b)
- isl2a (ISL LIM homeobox 2a)
- lama1 (laminin subunit alpha 1)
- lamb1a (laminin subunit beta 1a)
- mdka (midkine a)
- meis1b (Meis homeobox 1 b)
- meis3 (myeloid ecotropic viral integration site 3)
- meox1 (mesenchyme homeobox 1)
- mib1 (MIB E3 ubiquitin protein ligase 1)
- myf5 (myogenic factor 5)
- nes (nestin)
- neurog1 (neurogenin 1)
- nkx2.7 (NK2 transcription factor related 7)
- nkx6-1 (NK6 homeobox 1)
- nkx6-2 (NK6 homeobox 2)
- nog1 (noggin 1)
- notch3 (notch receptor 3)
- nr2f1a (nuclear receptor subfamily 2, group F, member 1a)
- ntn1b (netrin 1b)
- olig4 (oligodendrocyte transcription factor 4)
- otx2a (orthodenticle homeobox 2a)
- pax3b (paired box 3b)
- pitx3 (paired-like homeodomain 3)
- plod1a (procollagen-lysine, 2-oxoglutarate 5-dioxygenase 1a)
- prpf8 (pre-mRNA processing factor 8)
- ptmab (prothymosin alpha b)
- qkia (QKI, KH domain containing, RNA binding a)
- rasl11b (RAS-like, family 11, member B)
- robo4 (roundabout, axon guidance receptor, homolog 4 (Drosophila))
- sec31a (SEC31 homolog A, COPII coat complex component)
- selenon (selenoprotein N)
- serpinh1b (serpin peptidase inhibitor, clade H (heat shock protein 47), member 1b)
- shhb (sonic hedgehog signaling molecule b)
- smarca4a (SWI/SNF related BAF chromatin remodeling complex subunit ATPase 4a)
- smo (smoothened, frizzled class receptor)
- sox11a (SRY-box transcription factor 11a)
- sox2 (SRY-box transcription factor 2)
- sp9 (sp9 transcription factor)
- sparc (secreted protein, acidic, cysteine-rich (osteonectin))
- sulf1 (sulfatase 1)
- tbxta (T-box transcription factor Ta)
- tfap2a (transcription factor AP-2 alpha)
- tnnt2c (troponin T2c, cardiac)
- vangl2 (VANGL planar cell polarity protein 2)
- wnt16 (wingless-type MMTV integration site family, member 16)
- wnt3a (wingless-type MMTV integration site family, member 3A)
- yap1 (Yes1 associated transcriptional regulator)
- zbtb16a (zinc finger and BTB domain containing 16a)
- zeb1b (zinc finger E-box binding homeobox 1b)
